Set: ADGRL3-AS1
Species: Homo sapiens
Database: Enrichr library lncHUB lncRNA Co-Expression
Set type: genes whose expression correlates most with the named gene across public RNA-seq samples
Resource: https://amp.pharm.mssm.edu/lnchub/

Genes (100):
- GPM6A (glycoprotein M6A)
- RUFY3 (RUN and FYVE domain containing 3)
- DNER (delta/notch like EGF repeat containing)
- PCDHGB1 (protocadherin gamma subfamily B, 1)
- GPM6B (glycoprotein M6B)
- BCAN (brevican)
- PEA15 (proliferation and apoptosis adaptor protein 15)
- PCDHGA12 (protocadherin gamma subfamily A, 12)
- PHLPP1 (PH domain and leucine rich repeat protein phosphatase 1)
- RND2 (Rho family GTPase 2)
- FAM181B (family with sequence similarity 181 member B)
- ADGRB3 (adhesion G protein-coupled receptor B3)
- FEZ1 (fasciculation and elongation protein zeta 1)
- NLGN3 (neuroligin 3)
- ADGRL3 (adhesion G protein-coupled receptor L3)
- MAP2 (microtubule associated protein 2)
- CDH10 (cadherin 10)
- ATP6V1G2 (ATPase H+ transporting V1 subunit G2)
- TSPAN7 (tetraspanin 7)
- PCDHGB7 (protocadherin gamma subfamily B, 7)
- OLIG2 (oligodendrocyte transcription factor 2)
- PCDHGB4 (protocadherin gamma subfamily B, 4)
- PPP2R2B (protein phosphatase 2 regulatory subunit Bbeta)
- NLGN2 (neuroligin 2)
- PCDHGC4 (protocadherin gamma subfamily C, 4)
- GRIA4 (glutamate ionotropic receptor AMPA type subunit 4)
- PCDHGB3 (protocadherin gamma subfamily B, 3)
- JAKMIP2 (janus kinase and microtubule interacting protein 2)
- PCDHGC3 (protocadherin gamma subfamily C, 3)
- PCDHGA4 (protocadherin gamma subfamily A, 4)
- PIANP (PILR alpha associated neural protein)
- TRIM9 (tripartite motif containing 9)
- GRIA3 (glutamate ionotropic receptor AMPA type subunit 3)
- MIR9-1HG (MIR9-1 host gene)
- GALNT13 (polypeptide N-acetylgalactosaminyltransferase 13)
- AMER2 (APC membrane recruitment protein 2)
- THRA (thyroid hormone receptor alpha)
- NRXN2 (neurexin 2)
- PCDHGA5 (protocadherin gamma subfamily A, 5)
- QKI (QKI, KH domain containing RNA binding)
- PCDHGA11 (protocadherin gamma subfamily A, 11)
- PCDHGB2 (protocadherin gamma subfamily B, 2)
- BAALC (BAALC binder of MAP3K1 and KLF4)
- DSCAM (DS cell adhesion molecule)
- TMOD2 (tropomodulin 2)
- CACNG7 (calcium voltage-gated channel auxiliary subunit gamma 7)
- LRRTM3 (leucine rich repeat transmembrane neuronal 3)
- SCD5 (stearoyl-CoA desaturase 5)
- KCNJ10 (potassium inwardly rectifying channel subfamily J member 10)
- CLIP3 (CAP-Gly domain containing linker protein 3)
- ATAT1 (alpha tubulin acetyltransferase 1)
- SOX8 (SRY-box transcription factor 8)
- PHYHIPL (phytanoyl-CoA 2-hydroxylase interacting protein like)
- SYT11 (synaptotagmin 11)
- NIM1K (NIM1 serine/threonine protein kinase)
- PCDHGB5 (protocadherin gamma subfamily B, 5)
- ZCCHC24 (zinc finger CCHC-type containing 24)
- PCYT1B (phosphate cytidylyltransferase 1B, choline)
- PURG (purine rich element binding protein G)
- PCDHGB6 (protocadherin gamma subfamily B, 6)
- CADM4 (cell adhesion molecule 4)
- CRMP1 (collapsin response mediator protein 1)
- APC2 (APC regulator of Wnt signaling pathway 2)
- CTNND2 (catenin delta 2)
- PCDHGC5 (protocadherin gamma subfamily C, 5)
- CADM2 (cell adhesion molecule 2)
- ASTN1 (astrotactin 1)
- PCDHGA10 (protocadherin gamma subfamily A, 10)
- DCLK2 (doublecortin like kinase 2)
- PCDHGA1 (protocadherin gamma subfamily A, 1)
- DENND5A (DENN domain containing 5A)
- LSAMP (limbic system associated membrane protein)
- CDH20 (cadherin 20)
- DNM3 (dynamin 3)
- GRID2 (glutamate ionotropic receptor delta type subunit 2)
- GNAO1 (G protein subunit alpha o1)
- LHFPL4 (LHFPL tetraspan subfamily member 4)
- PCDHGA7 (protocadherin gamma subfamily A, 7)
- FAM168A (family with sequence similarity 168 member A)
- SHISA7 (shisa family member 7)
- GRIK4 (glutamate ionotropic receptor kainate type subunit 4)
- GAREM2 (GRB2 associated regulator of MAPK1 subtype 2)
- APBA2 (amyloid beta precursor protein binding family A member 2)
- NTRK3 (neurotrophic receptor tyrosine kinase 3)
- NOVA1 (NOVA alternative splicing regulator 1)
- PCDHGA9 (protocadherin gamma subfamily A, 9)
- PCDHGA3 (protocadherin gamma subfamily A, 3)
- FXYD6 (FXYD domain containing ion transport regulator 6)
- NCAM1 (neural cell adhesion molecule 1)
- DNAJC18 (DnaJ heat shock protein family (Hsp40) member C18)
- NAP1L3 (nucleosome assembly protein 1 like 3)
- RFTN2 (raftlin family member 2)
- MTSS2 (MTSS I-BAR domain containing 2)
- PCDHGA6 (protocadherin gamma subfamily A, 6)
- OLIG1 (oligodendrocyte transcription factor 1)
- CLASP2 (cytoplasmic linker associated protein 2)
- CRB1 (crumbs cell polarity complex component 1)
- PCDHGA8 (protocadherin gamma subfamily A, 8)
- PCDHGA2 (protocadherin gamma subfamily A, 2)
- ADAM22 (ADAM metallopeptidase domain 22)
